Phenotype: Adrenal overactivity
Species: Homo sapiens
Database: Human Phenotype Ontology gene annotations
Identifier: HP:0002717
Parent terms: is a Abnormality of adrenal physiology
Child terms with annotated genes: Increased circulating cortisol level (32)

Genes with this phenotype in their diseases (3):
- SDHA (succinate dehydrogenase complex flavoprotein subunit A): Carney triad (ORPHA:139411, frequent)
- SDHB (succinate dehydrogenase complex iron sulfur subunit B): Carney triad (ORPHA:139411, frequent)
- SDHC (succinate dehydrogenase complex subunit C): Carney triad (ORPHA:139411, frequent)

Further genes annotated to more specific terms (32):
AIRE ARMC5 ATRX BRAF CDH23 CDKN1B CDKN2A CDKN2B CTNNB1 CYP11B1 CYP11B2 CYP21A2 GNAS H6PD HSD11B1 HTR1A KCNJ11 KDM1A MEN1 NR3C1 PDE11A PDE8B POR PRKACA PRKAR1A
PRNP RET TERT TP53 USP48 USP8 ZNRF3
